Organism: Homo sapiens
Source: Harmonizome dataset GAD Gene-Disease Associations
Set type: disease
Association: gene-disease associations curated from genetic association studies
Measurement: genetic association by data aggregation from genome-wide association and other genetic association studies

Genes (104):
ABO ADRA1A ADRA2A ADRA2B ADRA2C ADRB1 ADRB2 AK8 ARRB2 ASTN2 ATP2B3 ATP2C2 AUTS2 AVPR1B BAIAP2 BDNF CALY CDH13 CFAP43 CHRFAM7A CHRNA4 CHRNA7 CLYBL CNTNAP2 COMT
CREB5 CRYGC CSMD2 CYP2D6 DACT1 DBH DCDC2 DDC DNM1 DOCK3 DRD1 DRD2 DRD3 DRD4 DRD5 EREG FADS2 FHIT FOXP1 GFOD1 GPC6 GRIN2A GRM7 HAS3 HES1
HLA-DRB1 HTR1A HTR1B HTR1E HTR2A HTR2C HTR3B HTR4 ID2 IMMP2L ITGA11 ITGAE KIAA0319 LMO4 MAN2A2 MAOA MAP1B MMP24 MOBP MYT1L NAPRT NEUROD6 NFIL3 NGF NGFR
NR4A2 NT5DC3 NTF3 NTF4 NTRK2 NTRK3 OXER1 PER1 PNMT PPM1F RBFOX1 REEP5 SCN8A SLC1A3 SLC6A1 SLC6A2 SLC6A3 SLC6A4 SLC9A9 SNAP25 STS SUPT3H SYT1 TFEB TH
TLL2 TPH2 UNC5B ZNF544

Set: adhd ; attention-deficit hyperactivity disorder
disease cluster belonging to disease group psych (Genetic Association Database)
